Gene set: ELMO2
Species: Homo sapiens
Database: Harmonizome dataset NURSA Protein-Protein Interactions
Description: engulfment and cell motility 2. The protein encoded by this gene interacts with the dedicator of cyto-kinesis 1 protein. Similarity to a C. elegans protein suggests that this protein may function in phagocytosis of apoptotic cells and in cell migration. Alternative splicing results in multiple transcript variants encoding the same protein. [provided by RefSeq, Jul 2008] (NCBI Entrez Gene Database, 63916)
Link: http://www.ncbi.nlm.nih.gov/gene/63916
Set type: interacting protein
Association: protein-protein associations by co-occurrence of proteins in complexes recovered using IP-MS
Measurement: protein complex by immuno-precipitation followed by mass spectrometry

Genes (2):
DOCK4, CEP85
